# developmental and epileptic encephalopathy 13

Organism: Homo sapiens
Source: Alliance of Genome Resources disease annotations
Evidence codes: IAGP association of genotype and phenotype; IEA electronic annotation

A developmental and epileptic encephalopathy characterized by onset of intractable seizures in the first year of life with impaired development or developmental regression after seizure onset that has material basis in heterozygous mutation in the SCN8A gene on chromosome 12q13.

Associated genes (1):
- SCN8A (sodium voltage-gated channel alpha subunit 8): implicated, IAGP | implicated via orthology, IEA based on Scn8a (Mmu)

Identifier: DOID:0080445
Synonyms: DEE13; early infantile epileptic encephalopathy 13; EIEE13
Parent terms: is a early infantile epileptic encephalopathy; is a autosomal dominant disease; is a developmental and epileptic encephalopathy
